# retinitis pigmentosa 88

Organism: Homo sapiens
Source: Alliance of Genome Resources disease annotations
Evidence codes: IAGP association of genotype and phenotype

A retinitis pigmentosa characterized by night blindness and constriction of peripheral visual fields, with mildly reduced visual acuity that has material basis in homozygous or compound heterozygous mutation in the RP1L1 gene on chromosome 8p23.1.

Associated genes (1):
- RP1L1 (RP1 like 1): implicated, IAGP

Identifier: DOID:0112145
Synonyms: RP88
Parent terms: is a autosomal recessive disease; is a retinitis pigmentosa
